increased phosphatidylserine externalization
Schizosaccharomyces pombe, PomBase single-locus phenotype annotations

A cell phenotype in which the amount of phosphatidylserine measured in the outer leaflet of the plasma membrane is higher than normal when the cell is in the vegetative growth phase of the life cycle. Normally, phosphatidylserine is restricted to the inner leaflet of the plasma membrane.

Identifier: FYPO:0005823
Synonyms: increased phosphatidylserine externalisation; increased phosphatidylserine externalization during vegetative growth; increased phosphatidylserine level in external side of cell membrane during vegetative growth; increased phosphatidylserine level in outer leaflet of plasma membrane; increased PS externalization
Parent terms: is a increased cellular phosphatidylserine level

Genes whose perturbation gives this phenotype (5):
- ppr10 (protein Ppr10): ppr10::KanMX6 (disruption, Null, microscopy) PMID:27886462
- ppr3 (PPR repeat-containing protein Ppr3): ppr3delta (deletion, microscopy) PMID:27886462
- ppr4 (translation regulator Ppr4): ppr4delta (deletion, microscopy) PMID:27886462
- ppr6 (PPR-repeat protein ppr6): ppr6delta (deletion, microscopy) PMID:27886462
- trz2 (3'-tRNA-processing endonuclease Trz2): trz2+ (wild_type, Overexpression, microscopy) PMID:30393157; trz2-D476A (amino_acid_mutation, Overexpression, microscopy) PMID:30393157; trz2-H474A (amino_acid_mutation, Overexpression, microscopy) PMID:30393157; 2 more
